GO term: 2-oxoglutarate decarboxylation to succinyl-CoA
Species: Rattus norvegicus
Database: Gene Ontology annotations
Description: The chemical reactions and pathways resulting in the formation of succinyl-CoA from 2-oxoglutarate.  In most organisms, this pathway is part of the TCA cycle and comprises a series of three reactions carried out by a multisubunit complex called the '2-oxoglutarate dehydrogenase complex', even though 2-oxoglutarate dehydrogenase activity describes only one of those reactions. The combination of the three reactions can be summarized as: 2-oxoglutarate + coenzyme A + NAD+ -> succinyl-CoA + CO2 + NADH.
Identifier: GO:0120551
Synonyms: 2-ketoglutarate dehydrogenase system; 2-oxoglutarate dehydrogenase system; 2alpha-ketoglutarate dehydrogenase system
Parent terms: is a 2-oxoglutarate metabolic process; is a succinyl-CoA biosynthetic process; part of tricarboxylic acid cycle
Aspect: biological process
Evidence codes: IEA electronic annotation; ISO sequence orthology

Genes annotated directly (3):
- Dld (dihydrolipoamide dehydrogenase): involved in, ISO
- Dlst (dihydrolipoamide S-succinyltransferase): involved in, ISO
- Ogdh (oxoglutarate dehydrogenase): involved in, IEA; ISO
